# sphingolipid binding

Organism: Homo sapiens
Source: Gene Ontology annotations
Aspect: molecular function
Evidence codes: IDA direct assay; IEA electronic annotation

Binding to a sphingolipid, a class of lipids containing the long-chain amine diol sphingosine or a closely related base (a sphingoid).

Genes annotated directly (5):
- TRAF2 (TNF receptor associated factor 2): enables, IDA PMID:20577214
- PLEKHA8 (pleckstrin homology domain containing A8): enables, IEA
- CERKL (CERK like autophagy regulator): enables, IEA
- S1PR1 (sphingosine-1-phosphate receptor 1): enables, IEA
- PHB2 (prohibitin 2): enables, IDA PMID:20959514; IEA

Further genes annotated to more specific terms (24):
GLTPD2, VDAC1, EPDR1, SELL, RTN4R, CD300LF, PLEKHA8P1, VDAC2, SELP, LAMA1, LAPTM4B, IL2, CLIP3, LAMB1, PLTP, LYN, PLA2G4A, MAG, CLN8, GLTP, PSAP, CERT1, CPTP, MAP1LC3B

Identifier: GO:0046625
Parent terms: is a lipid binding
Child terms with annotated genes: glycosphingolipid binding (12); ceramide binding (19)
